Organism: Homo sapiens
Source: Harmonizome dataset GAD Gene-Disease Associations
Set type: disease
Association: gene-disease associations curated from genetic association studies
Measurement: genetic association by data aggregation from genome-wide association and other genetic association studies

Genes (19):
AIF1, ATP2A1, BCDIN3D, BDNF, CHST8, DGKG, ETV5, FAIM2, FTO, KCTD15, MC4R, MGAT1, NCR3, NEGR1, RASAL2, SEC16B, SH2B1, TMEM18, TRA2B

Gene list: weight
The mass or quantity of heaviness of an individual. It is expressed by units of pounds or kilograms. (Experimental Factor Ontology, EFO_0004338)
